Kinase: MAP2K2 (mitogen-activated protein kinase kinase 2)
Species: Homo sapiens
Database: KEA3, PIPs library
Content: binding partners predicted by PIPs

Interacting proteins (214):
DUSP2, TRAF1, ESR1, TBXA2R, STK10, HIF1A, PRKCA, STMN1, RHEB, MAP2K3, DOCK2, SNCG, SH3BP2, RANBP1, DUSP6, PDGFRB, ARHGEF7, RHOQ, SPAG9, RASGRF2, CEBPB, RB1, HSF1, RAB4A, MAP2K5,
ADAM23, MARK4, GJA1, MTMR3, MAPK3, NOP2, MAPK13, RPS6KA5, DUSP3, APPL2, PARD6A, CEACAM1, PA2G4, STAT5A, PPARA, SH3BP5, GRIN2B, SYK, VAV1, GRB10, BAD, RAN, PRKG1, PKP4, LCK,
TBCE, MYCN, PARD3, NAP1L1, CD44, RPS6KA3, TP53, ACTN1, PTPRR, RRAS, YWHAZ, CFLAR, MAP3K10, GAPDH, PRKAA1, CDK5R1, PLCB1, PTPN7, UBTF, MGMT, INSR, ELK1, CREBBP, KRT8, PI4K2A,
RAC1, RSU1, RBL2, AGTR1, JUN, BRAF, JUND, GRK2, KRT18, MAPK10, DUSP10, YWHAG, PRKCI, ADAM33, C2CD5, IL6ST, RPS6KA1, GYS1, PTPRA, YWHAQ, STK3, IRS1, PARD6G, ADAP1, COPS3,
IRAK1, PBK, NFKBIA, NRAS, TUBB, NR3C1, CASP9, RAP2A, IPO7, FYN, HDAC4, DUSP1, DUSP16, NIBAN2, CHUK, TAL2, RPS6KA2, YWHAB, RAP1A, SGK1, PRKCE, FRS2, CDC25A, NGFR, FAM53C,
SMAD2, NR4A2, HSP90AA1, BCL2, CARD14, RAP1GAP, ATP1A1, AKT1, PEBP1, STMN2, IL2RB, MAPK12, ABI1, JAK1, CLTC, PRKCZ, XPO1, PKN2, FRS3, TRAF6, SORBS3, PTPRE, ARAF, NFIA, TOP2B,
RPS6KA4, MAPT, YWHAH, MAP3K5, TRAF2, TCF3, RAF1, GNA13, MAPK7, MAP3K14, GNB2, PDPK1, GRIK2, ETS1, DUSP4, GRK5, DAPK1, SQSTM1, SPTBN1, TRAF5, OSBPL6, STUB1, PTPN11, EPOR, HSPB8,
GRK1, CCNG2, PSMA3, STAP2, LRRC7, RARS1, ACAP3, MAPK14, FKBP1A, CDK4, AMPH, MKNK1, GAB1, SRC, GPA33, C1QBP, YWHAE, MAPK1, TAL1, PEA15, PTPRC, TH, MINK1, RAVER1, PLK1,
PDHA1, STAT3, ARHGEF1, ARRB2, SNU13, CDC42, JAK2, COPA, MAPK8, LYN, ACTG1, DOK5, MAP2K1, PRKACA
